# malate transmembrane transport

Organism: Bos taurus
Source: Gene Ontology annotations
Aspect: biological process
Evidence codes: IEA electronic annotation

A process in which a malate ion is transported across a membrane.

Genes annotated directly (3):
- SLC25A10 (solute carrier family 25 member 10): involved in, IEA
- SLC25A11 (solute carrier family 25 member 11): involved in, IEA
- UCP2 (uncoupling protein 2): involved in, IEA

Identifier: GO:0071423
Synonyms: malate membrane transport; transmembrane malate transport
Parent terms: is a malate transport; is a carboxylic acid transmembrane transport
